Transcription factor: ZNF627 (zinc finger protein 627)
Species: Homo sapiens
Database: ChEA3 tissue library, upper GI
Content: genes co-expressed with the factor in samples of this tissue

Co-expressed genes (300):
RP11-545E8.1, EEF1B2P7, RPSAP45, RP11-364B14.3, ANKRD26P3, RP6-159A1.2, RPL23AP19, GAPDHP64, FRG2B, CATSPERQ, ACTL6B, TPT1P8, CA1, SLC10A4, CD46P1, RP11-766F14.2, ABC13-47656900H15.1, ZSWIM5, GATA1, KCNA3, MARCHF3, RP11-366L18.1, CHST2, IAPP, SNRPGP15,
HMGN1P8, RP11-163O19.16, RP6-218J18.2, PRL, XKR4, WEE1, NKIRAS1, PCDHA12, PRDM14, CTD-3006G17.2, PCDHA1, ANKRD9, RP11-133K1.1, ANK1, TTC9B, RP11-166B2.1, RP11-801G16.2, FANCD2OS, MPND, RPS27P27, PRTG, PIM2, SLC22A4, RILP, MFSD2B,
RP11-256K7.1, LRRC14, GAD1, RBM38, KCNT1, MUC12, PACRGL, CCRL2, SYT1, RP11-1042B17.2, SLC4A1, AACSP1, ASH2L, RPL17P25, RIMS3, NATD1, MPP3, UBE3AP2, FAXDC2, PNMA1, UBA52P8, GUCY1A2, ST20, CCNO, C10orf95,
GFRA3, CEP170, PRH1-PRR4, RP3-399J4.2, HEMGN, TCEAL7, SIAH2, NMNAT2, CNTN6, GCM2, DNAJC4, C6orf118, RPL30P4, NFIB, DCUN1D5, MLC1, AC136612.1, AL132640.1, POLR3A, IFNW1, PIK3CD, NXT1P1, CTD-3066C23.1, TMEM234, ATG12,
NDUFB4P1, MAP2K3, ZNF547, HBM, CA2, NRG4, CCNJ, RPL9P31, MYL12BP2, LGALS14, FBXL9P, PHF24, TAL1, WDCP, SYVN1, RPA4, OR7E37P, SLC14A1, DDO, TRIM55, CALB1, MAN2A2, IGFN1, OR7E29P, TMEM255A,
GID4, SLC25A39P1, AC002398.9, EMC4, KCNQ5, SLC14A2, EEF1A1P36, RSPRY1, RP11-680E19.1, RP11-781E19.1, RPL30P12, SERP1, PARD6A, SLC35A3, RPL15P3, C12orf76, RP11-417L14.1, EIF5, CFAP46, CABP7, YWHAZP6, KCMF1, KRTAP5-4, RAPGEF2, OR7E46P,
MEX3D, ASTN1, RELB, CENPO, TMSB10, TRIM60, IRAK2, RP11-393I2.2, HENMT1, PMS2CL, RPL7P50, CCDC117, FOXL1, ARRDC3, FDPSP8, NLN, ADAMTS3, KCTD20, MON1B, TANK, RPL11P5, STYK1, RPL35AP26, C14orf93, RP11-310N16.1,
ARMCX5, ST20-MTHFS, GLULP5, RNF138, NFU1, ANKRD30B, TMUB2, ATPAF2, SFT2D1, RP11-2H8.4, BRSK2, RPL12P11, ST8SIA2, GMPR, NDUFA2, HBD, EPS15L1, ANKRD53, CAPS2, MARCKS, RGCC, MS4A10, KLHL20, ZDHHC11B, POSTN,
CSTPP1, AC073551.1, ARHGDIG, GABARAP, CXXC4, GLP1R, CASQ1, RXRB, ULK4, MPP1, BGLAP, SNAPC3, N4BP2L2, STARD3, BCAS3, MORN2, FAM149B1, POFUT3, RAB36, PAMR1, CNOT2, ARMC1, RPL32P26, OSR1, KCNA4,
ABCB10, RP11-457M11.6, TICAM1, KCNK15, MKRN1, UCP2, RBFOX2, FANCE, FECH, ARG1, MAP10, SCNM1, COG3, COL11A1, ISG20, CDH12, NMNAT1, SLC25A21, UTP6, ATP6V1G1, TMEM89, HPS5, STAM, TMEM50B, PRDX2,
TMEM256-PLSCR3, CYP26A1, CCDC8, RP11-367G18.2, BIRC2, PROSER2, CTD-2542C24.2, ZNF503, AGTPBP1, LENG1, RP11-302I18.1, RP11-156G14.6, IRF7, HOXA5, ARHGAP42P4, RPL21P1, CHEK2P2, SP2, MRLN, RPL10P14, SPTA1, LRRD1, PPOX, XKR7, NSUN6,
CYB561D2, ALPL, ZNF511, SRPK3, RP2, SPINK13, DYNLT3, OSBP2, BACE1, FLRT1, CHRNE, TRIM23, NDST2, CFAP52, RP11-731J8.1, TMEM150C, RP11-151H2.3, AC009060.2, PABPC1L2A, CLEC18B, MAD2L1BP, PGAP4, TMEM108, SYT7, MXI1
